Transcription factor: GPIHBP1 (glycosylphosphatidylinositol anchored high density lipoprotein binding protein 1) (part 1 of 3)
Species: Homo sapiens
Database: TFLink, small- and large-scale evidence

Targets (7927):
EPB41L4B, GHRL, PNRC2, KDM3A, PTK6, TMCC1, SOD1, BTBD19, USP19, TOMM6, UBL5, RRM2B, RAB35, CCDC159, MRPS35, TPRN, UCK1, BTAF1, MAST1, MAPK3, CLTC, GPT2, DCAF1, ZDHHC14, NUP214,
SEPTIN2, SIAH2, PGM2, RGS5, HNRNPA1, NRTN, ABHD18, PPP4R2, ABCA1, TWNK, SLC25A3, TRAPPC6B, SRCAP, HEATR5B, SPICE1, MCF2L, UBL3, CHAT, GTPBP3, GOLGA4, CAPRIN2, CEBPZOS, NDE1, PLSCR3, BIRC2,
LTO1, CDIN1, SHPK, NCK1, AUNIP, VNN1, GALNS, ORC1, MTM1, SIRT3, MYSM1, SMG7, ZNF33A, FAAH, MTHFSD, ACVR1, KRT10-AS1, TRAPPC11, MDH1B, ALYREF, HINT3, PURB, ZSCAN25, HADH, OR5B12,
TSPYL4, TIGD3, ERP44, ZNF581, RNF13, C22orf46P, AP2S1, VPS37A, PRR35, MEMO1, YIPF7, MYL12A, ADAT3, FRK, SEC24B, UGP2, SRFBP1, IQCE, NDUFV3, ERV3-1, SPOUT1, RHCE, SLC4A7, CNNM2, RLF,
ATAD5, FOXA1, CYLD, SPESP1, ODR4, PGBD3, SMARCAD1, DPH2, CNIH1, VPS11, MRPL9, LRPAP1, ETFA, ZSCAN5A, ZNF367, FYRD1, NUMB, DPF1, TENT4B, SRSF6, EPG5, PDE4A, SH3BP1, LRRC27, PDGFC,
DZIP3, TAF13, H1-4, SULT1A2, CPT1A, ZNF165, NDUFAB1, F10, CEBPE, TMEM208, COPA, MOGS, ORC3, TLR3, ARL8B, PJA2, EME2, CEBPA, MUTYH, PSMD7, NEMP1, TXN2, SCLT1, UBE3A, PRPF18,
SATB2, NXT1, TRIM7, DNAAF19, IL1RAP, SCAMP1, NSD2, SKIC8, DNAJC30, SYNJ1, RELB, LTBP2, SENP3, QSOX1, ZNF526, IFTAP, NDUFAF2, WASL, ERAL1, NDUFA2, ZDHHC5, GEMIN8, RPP38, PPTC7, EIF2A,
SAR1A, C12orf60, PCF11, ERG28, BBOF1, CBLC, CRYGC, TNFRSF21, SLC4A1AP, COTL1, COX6A1, CTHRC1, NALF2, FAH, EEF1AKMT2, ARL6IP5, ARL5A, NFKBID, TGFBRAP1, RBM10, TBXAS1, AUP1, ESYT3, APOO, PINX1,
BCAS2, MKRN1, C2CD2, TUBB2A, PATZ1, DNAAF2, PDLIM7, SELENOW, B4GALT1, CYP3A43, LDHA, CCDC146, CDC42EP4, AIRIM, SACM1L, G6PC1, TMEM140, CES3, PHKB, PPIH, PSME3, BBIP1, ANKRD34A, CLCNKA, TOR1A,
SLX4IP, GAS2L3, MAPKAPK5, TTLL4, TRAPPC2, ZKSCAN1, BLTP2, ABTB1, KLHDC4, UBE2C, NTHL1, FKBP9, SPAG16, ZNF202, GATAD2B, ODAD1, PTPN23, BDH1, TRIO, MYO5C, EHD4, ZNF525, KIF20A, OGFOD1, EPO,
DHX38, TSEN2, CAPZA2, NT5DC1, GSX1, TMEM234, XPR1, ZMYND19, CLDN1, GLT8D2, MMD, KIN, MRPS18A, ZNF395, ST3GAL1, RNF187, ALDH16A1, TELO2, CEP89, MAPK13, TMEM187, ZFP69, VWA1, TBC1D20, STYXL1,
KATNAL2, CHPT1, TCF19, KLHL2, LARP4B, CDC34, F11R, IL17RC, CDC7, C4orf33, MEAF6, NPHP4, NUP153, TRIM15, XAB2, KLHDC2, FSAF1, TRMT10A, SHANK2, ULK4, PCK1, NUDT5, PDCD11, CCP110, COPS7A,
XYLB, SDHB, SKIDA1, NOSIP, KHDRBS3, RIDA, NT5C3A, KLHDC3, KLHL23, ARF3, MLXIPL, IER3IP1, SRP68, TROAP, UBR3, SACK1H, HAX1, DUSP19, SNAPC2, HNF1A, E2F5, TOR4A, ETFDH, IDI1, RIN2,
TSC22D1, TBX3, BRD10, TIMM29, MBD3L1, VPS26C, MED23, VEZT, OSBPL6, BAIAP2L1, TMEM132A, C18orf54, ULK3, UBXN1, ZNF780B, RPS16, DNASE1, ZBTB40, CHD9, GGNBP2, ARHGEF40, INO80C, ELK4, ZNF841, GRM2,
FTCDNL1, ACTR10, NPHP1, TAF5L, SNRPD2, MORN2, ENO1, ZNF625-ZNF20, HSP90AB1, CDHR3, IPO11, ZNF500, POLG, PSTK, RPS14, ALKBH5, AHR, FAM219A, MAD2L1, POP5, TREX1, KDM5A, BRPF1, IGF2BP2, RAB5IF,
TMEM184C, SPTLC1, ASB1, FUCA1, SLC30A7, TRMT5, ABCB8, PRKCI, SBK1, NUDT8, IQGAP1, PSMC1, GANAB, POLR1E, DHCR24, TRIT1, OXSR1, ZNF692, RABAC1, COX16, DCUN1D3, PRKN, CNST, ANP32B, BZW2,
PARP9, ZNF585A, ZNF639, TMEM218, DUSP16, CENPBD1P, FASN, TARBP1, WDR54, COQ10B, ST20, ZNF473, MYL11, INTS2, TLN2, ZNF592, ZDHHC4, EP400P1, ARFGAP1, PNRC1, MELTF, NPAT, SREBF2, BCDIN3D, RUVBL2,
IGF2R, BTRC, NCBP2, NDUFS6, EIF4EBP1, PRTG, APLP2, ZC3H4, TOR1AIP2, INO80, ZC2HC1A, CDK5RAP2, ARL6, CHST7, C1orf174, RFC2, G2E3, MIF, PARP1, HJURP, PTPRG, IFT70A, DHX15, DENND4C, CDC5L,
HIKESHI, DGAT1, HNRNPAB, KIAA0753, ZNF773, REV3L, CCDC102B, SCAMP3, LETMD1, SMCO4, ZFYVE26, CAPS, MAP3K11, ZBTB7A, H1-2, DCXR, NEUROD4, SMCHD1, ISCU, SLC12A1, MOCOS, TIRAP, USP53, ZNF416, ACTB,
LRRC40, NMNAT1, AP5B1, SBNO2, SELENOO, RPS13, AKR1A1, SEC13, LUC7L, AP3S1, CACNB1, GTPBP1, FAM81A, H4C1, SMYD5, FLII, RASA1, UBR2, RDH11, NAXE, FAHD2A, RITA1, GIT2, NUBP1, ZBTB33,
ETHE1, COPS2, AFG2B, CIAO2B, ESF1, COX5A, ZKSCAN7, LGALS3BP, KAT6A, NOP9, NES, SLC67A2, SLC5A3, MARS2, TRMT2A, ZNHIT2, DNAH10, RALGAPA2, DECR1, DDX6, TFB2M, RPS10-NUDT3, YJU2, ENTPD5, RAB9A,
GJB1, RAET1G, MGAT5, DEPDC5, TEX10, FBXO38, PHLPP1, MAN2B2, H2BC21, EXOSC6, UCKL1, ZNF138, ZNFX1, CHEK2, RPL5, MMS22L, PEX11A, GLE1, RFK, PRIMPOL, C6orf120, CCDC28A, STAT2, ZYG11B, CFAP43,
ADAM17, TLCD3B, ALG14, SLC34A1, PPP2R5D, VMAC, TOLLIP, STRADA, JSRP1, PSME4, ZNF235, OXA1L, CREB3L4, TRIM28, ZBTB7B, ZXDC, PCGF6, RALGPS2, PARD6B, ZNF66, BSN, RPS8, ACSL6, ATF6B, C8G,
CEP170, APOM, SLC17A7, APC, THUMPD2, ZNF485, FAABTP, ERGIC3, C5orf15, JMJD1C, CCAR2, CPSF6, SMIM5, CNPY3, CKS1B, LOC645967, UPF3B, TOMM34, CBL, MAP3K3, TLCD4, GORASP2, LMBRD1, CPSF1, CSRNP2,
CSPP1, KBTBD4, DRG2, MAPK8IP1, PSMG2, SHC3, B3GAT3, ZNF45, NDOR1, GCC2, PFDN2, HMMR, ABHD1, FBXW2, RPS2, AVL9, A1CF, TINCR, NDUFV2, HSP90AA1, CREB1, RPL14, PRRC2B, MARCHF3, KAT2A,
MIMS1, ADRA1D, DVL3, ITIH1, HSD11B1L, IDNK, LNP1, NAP1L4, HPS5, FIBP, HSPB1, MPG, TRPM7, TTLL13, SCAF4, RHBDF1, FITM2, RPS18, WRNIP1, ZNF850, LDHD, MAGOH, EXOSC5, ZNF407, IFT54,
BMPR2, ZBTB21, EIF1, SERBP1, SCYL2, TNFRSF12A, NME3, TGIF2, RAB40C, ERP29, FAM229B, SNIP1, SMG5, GDF15, ZNF148, TBC1D7, MVK, MTPN, TMEM256, THEM6, VIPAS39, PPCS, ENC1, UIMC1, PABPC4,
ZCWPW1, PKP2, ZNF813, RFT1, CCNT2, SHKBP1, USP16, PLXNB3, RPP30, DEPDC1, KIF22, MOGAT3, PSENEN, STRAP, C5orf47, DUSP18, ZNF839, IFT122, OXNAD1, RBFOX2, SIL1, SEC61B, EIF6, KLF6, C21orf58,
KCTD3, TM2D3, PRELID1, CCDC6, KLF15, ZZEF1, TTI2, DNAJA3, SQSTM1, VPS54, TUBD1, TMEM87B, RNPS1, NTAN1, STXBP3, SAP30L, SKIC3, ZNF143, TMEM165, DDX49, ERRFI1, E2F2, GFER, XYLT2, CUL3,
RAB11B, CDC42, PRR14, RPS21, GRK4, MRPL2, ITGAE, QDPR, RMI1, CNGA4, FADS2, TAP2, TMT1B, LATS1, GNMT, IFT38, ANKRD62, EIF4G2, LCA5, EPHX1, H1-0, SLC16A5, DDX19B, FRAT2, KLHDC8B,
BNIP3L, FEN1, ZNF57, RNF141, TESC, HLF, TMEM59L, TBL1X, DUSP5, LTAP1, PATJ, CORO7, ZMYND8, PDIK1L, WWC2, PTGR3, IZUMO4, CRADD, LIG1, NARF, MRPS31, CDCA3, SREK1IP1, TMF1, SLC12A5,
CDK7, MIS18A, PSMB6, FKBP1A, MED9, GPR160, ZNF621, COG1, CD72, COIL, PSMB3, PLK4, ZNF214, ARHGEF11, CARD19, GRINA, IBTK, MED10, NHP2, PARN, DCAF17, RNF8, CNPY2, CCDC7, VPS8,
DLX4, ZNF507, MTFR2, DISC1, PKP4, SUOX, GNPDA2, UBE2F, PIGG, DHDDS, TBC1D25, RTF2, CNOT6, BRD2, SLC35H1, HCST, ARF1, NR2C2, TOGARAM1, TRMT11, UQCRC2, CDKN1B, GTF2F1, SERPINA9, RHOC,
FLT3LG, MGST3, MLX, BCAM, HP1BP3, C1orf53, RPL41, CDKL4, ARL6IP6, ZNF878, PLEC, POLR1B, LASP1, ARHGEF37, R3HDM1, ZNF627, EIPR1, PRDX5, PLD1, MAP2K4, LRWD1, KMT2E, SPIRE2, FAM13A, MZT1,
SLC9D1, ZNF438, GABPA, SUPT7L, NIF3L1, ZNF337, WDR74, RNF38, LYSET, RPL13A, LPCAT4, IRF3, C11orf68, PRICKLE4, KDM7A, MTOR, MOSMO, TIMELESS, SYP, EDF1, KANK1, SLC75A1, C16orf95, GIPC2, EIF4B,
GXYLT2, MTIF2, TGS1, ZNF106, VPS26B, ZNF483, RAPGEF3, STK11IP, IL40, SELENOK, FKBP4, PNPT1, ITPKC, TMEM117, DCUN1D4, CDKL3, CREB3L2, VPS45, ERLN, NUDT6, ANKRD46, LEPROTL1, JMY, NFE2L1, ZNF92,
OGT, TNPO2, MTX3, RBBP9, CDC25B, ADPRS, ATP5MGL, FASTKD5, SSH3, PRDX2, MED14, TBC1D14, WWOX, RRP15, ATG2A, ZGPAT, ZNF879, BORCS8, PDIA5, YEATS4, INTS14, SNRNP200, GPR3, LEO1, HACE1,
UBAC1, RRAS, SRRM3, CPSF7, CTDSPL, SDR39U1, MRPL3, SEC31A, AZI2, BCL2L12, FYB2, EVA1A, CEP76, RAB40B, VANGL1, GET3, FANCA, MRTO4, TRAF1, ZNF410, NFYC, HYOU1, RAN, PCMTD2, HOMER2,
SGSM2, TCF3, NME1, CATSPERG, GSR, NELFA, HNRNPA3, MTMR14, DIPK2A, KCNB1, RC3H1, FNDC4, MCM5, POLR3E, CRTC1, ATXN3, ARPC2, MAP3K12, ASAP2, PHF12, ZHX3, MIGA2, FGFR1OP2, MCRIP2, RRS1,
VAPA, NIP7, FBLN7, TRAK1, MED16, PRDM10, RNF31, ZNF554, PPIL4, MCRS1, MRPS25, FNIP1, SLC25A53, TMED8, SNX3, TSSK6, TCAF1, ANO10, ATP5F1A, LZTR1, CHST12, LARP1B, NIM1K, LGMN, SSNA1,
AKAP8, DIP2A, HSPA1L, ZNF747, RPL12, FRS2, MMS19, DCP1A, ITPRIP, ANXA4, MRPL49, KANTR, NDUFS5, WBP1, PRR15, LYPLA2, AGFG2, DXO, ZBTB22, KIF18B, COA4, ZSCAN22, SENP1, NOP16, PTGES3L,
GMPS, ECI2, C15orf40, TRIM14, SIX5, SNTB2, PTPRF, SUPV3L1, TUBA4A, POC1B, CPAP, CAPN15, B3GALNT2, MINK1, ECT2, KCNH1, GPR39, MCM7, RBM38, C6orf52, FAM43A, ELMOD2, PAAF1, FBN3, APOLD1,
MERTK, NDC80, STOML2, MED8, GBA2, ZNF219, PPP1R15B, FBXO44, PPP1R3D, PHB2, ZNF528, TMUB2, TRIM41, FKBPL, CAPN11, YWHAE, PPM1G, C1orf159, MIA3, RBM4, MSANTD3, ENKD1, C9orf85, TRAF6, LRGUK,
SRARP, ALKBH4, TUBB4B, KDM5B, DTWD2, BKGD, PRICKLE3, PGAP2, AP4E1, EIF4G3, PAOX, UBE2F-SCLY, GMPPB, PRRT1B, SPCS1, MOSPD2, SLC20A1, ZSCAN2, CCDC142, RALGAPA1, ANO6, HDAC4, ZNF324, G3BP1, NXN,
DENND10, RILP, SASS6, TMEM238, CPD, ANP32E, YBX2, TWSG1, CUTA, NFIL3, VEGFA, PPP1R15A, CKLF-CMTM1, USP1, PIWIL4, KIF1C, USF2, PBRM1, IST1, CLEC16A, RPLP1, ZNF425, CARM1, TEX38, ATG10,
RER1, SLBP, CADM1, CCDC77, LMBRD2, CCNB2, ATF6, PIERCE2, SLC2A13, TBCD, C19orf38, CALCOCO1, CANT1, MBD5, SNX22, ZNF860, ZMYND12, CRLF3, FANCM, PFKFB1, DOK6, DIP2C-AS1, QTRT1, CDNF, KCTD15,
PIM1, PHLDA2, H6PD, CCT3, NSMCE2, VPS25, UQCRH, PCSK9, CSK, EXOC7, ZNF837, CD300LG, TNFRSF19, NDUFB3, NSUN3, WDR18, LLPH, NETO2, UBA6, UBE2L6, MRPL58, ZNF2, RYK, UGCG, PTTG1,
AGT, APMAP, NUP54, ERGIC1, NSD3, PIP4K2A, HNRNPA0, DPH5, ARVCF, FOXRED2, TNRC6B, ARGLU1, DCBLD2, ZSCAN32, ADGRA3, SAP130, REPS1, CAPN10, MRPL22, ALDH5A1, KDM4D, LAPTM4B, COG8, ZNF517, CSKMT,
ARMC6, CIP2A, PLEKHO2, TIGD1, EXOSC9, NANP, WIPI1, PAICS, SNRK, SAP30, CNPY4, ABHD8, SDHAF4, CDK5RAP1, FKBP14, TSNAX, RPP14, CFAP298-TCP10L, SNX29, DRC9, UROD, ELP1, CAAP1, CCT4, HMGN1,
RAB42, HNRNPC, CHAMP1, OIP5, HCFC1, GADD45B, PRKAR1A, TCTA, ANKRD12, ZNF593, PGBD5, CDCA8, SNRPA, TP53INP1, TAF2, SEMA3D, SNRPC, NGRN, SPACDR, PAQR9, HSD17B12, BPGM, KIAA1328, OSBPL10, CPTP,
RPL6, EIF4EBP3, PPP1R2, AKIRIN1, KPNA2, ZCCHC4, SLC17A9, RPS3A, LDAH, SS18L2, PSMA4, GTF3A, CD164, LGALSL, PIGK, METTL25B, SPAG9, RNF215, CARF, DHX8, MORN1, CLDN7, CHERP, CHLSN, SLAIN2,
FBXL9P, HROB, VARS1, ARL4D, DHFR, SNX17, ALDH1B1, ING3, AHCTF1, RGCC, ANKRD26, CSE1L, LEMD1, ING2, LIN7C, SP3, COG6, EIF3A, RASGRF2, TRMT10B, TAF8, PTCD3, PROZ, CXCL12, GUK1,
ENAH, COMMD6, EXOSC3, TMEM177, FBXO11, BTK, ARRB2, WDR46, EPB41L5, YIPF1, GPR137, DNAI7, ZNF669, CTH, CCNH, SNRPD3, VPS13B, DBNDD2, CPNE1, NLK, BAP18, THAP7, TMEM63A, MADCAM1, ADGRG3,
RPL19, SCRN2, HCFC1R1, B3GNT2, PHF23, FAM110A, NCKAP5L, SGTA, AMACR, ENGASE, ANKRD13A, FAM91A1, ZNF781, CUL7, FBXL18, PDK2, LRP5L, VIRMA, COA3, NXPE3, DUSP12, TCFL5, SLC38A2, CDC23, SPINDOC,
ABCE1, NUDT4B, RHOF, FSIP1, MNMIP1, MPV17L2, DNAJC2, RBFA, XPO6, SNURF, APEX2, ZNF599, TMEM120A, TONSL, TMEM11, GMNN, LRBA, MARK4, EIF2B4, SMARCE1, TPCN2, HK2, ERI2, ZNF496, MRPS21,
PPAT, ZNF512B, GNAI3, EDN1, SERTAD2, TBX10, RUBCN, APIP, RPS3, LIPT1, TLCD3A, ZNF133, MRPL46, OSBPL8, C1QL4, ATP5MF-PTCD1, PTPN1, HIPK2, CHPF, JKAMP, UBE2J2, NECAP2, DDIT4, GINS4, UTP20,
SACK1G, DAD1, SZT2, NIPSNAP3A, RPP21, MTERF2, B4GALT7, CRIM1, PSMA3, CDKN2AIP, STEEP1, GGCT, ZNF180, SEPTIN11, BBS1, CERS5, RPL7A, NUFIP1, USHBP1, MSH3, TXNRD3, EIF4EBP2, FAM117A, NCBP1, DSN1,
ZSCAN16, SLC25A16, FKRP, CHD8, ZNF8, CCDC174, LHB, EFNB2, CHMP2B, BLZF1, ZMYM4, TOR1B, PTBP3, TSC22D4, CD99, FBXO5, RALGDS, SORL1, INPP4A, CHURC1, TSGA10, SLC16A13, BBS4, DUS1L, RPL3L,
DCP1B, SIRAL1, MARK3, PPP1R12C, PHLDB2, BIRC5, PNKD, TIMP3, SUPT16H, ZNF414, MTIF3, BIN3, MRPL44, SLC35F6, PRDX6, VPS18, DDX39B, RFLNA, SNAPIN, SEC22C, PITPNM1, RPL9, MEGF9, NELFE, ISY1,
CRYBG3, GOLGA8A, PRRC2A, SERPINB9, ATAD3A, SERGEF, MVB12A, MITF, DDX28, INTS5, TXNIP, PEX26, PIBF1, TESK1, USP39, KPNA1, AXIN1, FANCC, PPIP5K2, LPGAT1, NSUN6, COX8A, PRR13, MAN2A1, SDHAF2,
STK16, GPR35, UGT1A5, NAPG, B3GLCT, SAMHD1, SCAF11, DDX39A, FYCO1, AATF, RFWD3, ZNF484, DHX36, ECHDC2, CDC45, ABCA5, FBXO33, SLC71A1, SURF2, CRIP1, SPATA33, ANKHD1, STARD9, ST3GAL2, PFDN4,
SLC25A19, HBEGF, IFNGR1, LRCH3, KLHL22, RIOK1, ZBTB26, NOPCHAP1, RABGGTA, ZNF786, RALY, CLTCL1, ZBTB10, THOC6, SF3A1, NPIPB2, NLRP14, DEMA1, ANKRD31, CD151, TRIM35, C6orf47, SLC7A6OS, PHKG2, DNAJC25,
ZNF746, IER3, CCDC126, IL5, CCDC66, LIN52, IFI6, FDXR, GNPTG, UBE2Q1, ALDH6A1, DOT1L, RNMT, PALB2, HDHD2, ZBTB5, CCDC59, TYK2, SGPL1, ARHGAP42, PSMB5, CALR, POU2F1, NAGPA, EIF1AD,
ZFHX2, SPRYD3, TGFBR2, TET1, STX18, CNOT1, CIAPIN1, HMGCR, ZNF782, BRD4, MRPL12, CIMIP2B, COQ4, IFFO2, C19orf25, PIGF, HES4, STAM, NDST1, SEC14L1, CYP4F3, PYURF, SGO1, MED11, PIP5K1B,
TTC12, ALDH1L1, IER2, ACSM5, EXD1, COP1, ADAM15, RTEL1-TNFRSF6B, TULP2, FOLR3, ZKSCAN2, RIPK4, SYNRG, SMAP2, SKP2, MRM2, ATF2, RAG1, SP5, IVNS1ABP, FUOM, LIPA, FKBP3, RSPRY1, C2orf69,
SEZ6L2, GOPC, TSNAX-DISC1, RPL38, MDN1, TUT4, GRHL1, HS3ST3B1, RBM39, SMYD3, SP140L, ARPC5, STARD3NL, FEM1A, ANKRD9, FHIP2A, DMGDH, RIPK2, MRPL54, ATG14, SMARCC2, FCF1, PCSK1, RSAD1, SPATA2L,
NDUFAF4, SUGP1, NPTXR, ZNF30, NDUFA10, DTD1, AARSD1, PIK3R1, PHF7, ALDH4A1, BCAP31, GNA12, MED30, NRBF2, UNC93A, RNASEH1, TRIM11, TRIP13, IQCN, ANXA7, FAM114A1, GON7, C2orf15, LRSAM1, COX11,
LYPLAL1, SACK1D, SPAG8, CMTR1, RPS17, BPIFB2, FUNDC1, APPL2, DBP, SYDE2, TCIM, RPS7, NDUFA3, PIK3C3, VPS4A, ECH1, ROMO1, TTC32, MIDN, KIAA1143, RAB20, IQCB1, CGRRF1, RXRB, BUD13,
MRPL50, PAQR3, SOWAHD, GAREM1, ITGB1BP1, PNPLA7, TMEM106B, ERBB2, LENG1, DNMT3B, HNRNPUL1, HERC3, HSPD1, PDCD10, BCL6, IMPACT, COMTD1, GLB1L3, RAPGEF5, ACAA1, ZBTB32, H2AC11, SWI5, TXNRD2, PNO1,
TRMT1, RBM28, TBC1D17, CNTNAP1, PCM1, BRD9, CTIF, LRTOMT, TMEM242, ONECUT2, DIS3, ARAP1, NDUFV1, TUBB, ILF2, DIDO1, PIGY, PAFAH1B2, PRIM1, UBALD2, CCDC150, C19orf73, CCND1, SH3RF2, FGD6,
MRPL36, PNKP, EEF2K, GLCE, ARL13B, GSTM4, KBTBD7, RAB1B, KCTD6, SLC26A2, ZCWPW2, RAD54L, MRPL15, ZNF695, TOB1, ADCK1, RAMP1, DHRS3, CENATAC, IL17RE, PON3, STARD10, KIF4A, FAM114A2, HNF4G,
IFI27L1, RBM19, COQ10A, NAT10, IGF1R, FHIT, ZNF626, MED12, SDC4, SMC5, CPSF4L, KCTD10, NUTF2, RAD9B, NUP188, MSL1, BAHCC1, MKRN2, MICU2, IFT70B, AP4M1, TAF11, PPM1E, TTC17, RAB2A,
ATF7, DTD2, RAB6A, SLC35E1, TMED5, HSP90B1, EEF2, CENPC, PHB1, HEATR5A, GAB2, RMDN1, ETV6, VIL1, OXSM, MRPL39, RAD23A, TMEM65, DCAKD, NCSTN, PIGW, SIVA1, TRIB3, FST, SUFU,
DHX30, PRDM15, PSMC4, TNNC1, GMCL1, EIF4A3, PAGR1, FAM161A, TMEM183A, VDAC1, PDRG1, RPLP2, ZNF655, TMEM230, H2AJ, FAM43B, GSTA4, THEM4, KIAA1958, ACY1, SOX7, CREBRF, PUS10, BSDC1, STAMBP,
GNG5, GATM, EIF3B, MYD88, RNF20, HEMK2, EXO1, MOK, MATN3, DUS3L, SRSF2, CLHC1, PTGDR2, SHPRH, ACOT6, CPPED1, PPIL2, RRM2, DST, KHDRBS1, CYB561D2, IDE, DMAP1, TPP1, SLC7A2,
C17orf113, EEF1E1, RNASEK-C17orf49, POLD1, RBM15, PGGT1B, MRPS15, UTP14A, GTF2I, VASN, HECTD4, TBX2, FBXO30, AAR2, HES1, TMTC4, KNL1, C9orf40, LSM11, GAK, TAF1C, SURF1, SAV1, GALE, RNF122,
RPL35, SPRY1, NCAPG2, PXN, FUZ, S100A1, THBS4, TEDC2, TBC1D8B, LRRC59, ZNF853, CXXC1, MAP3K9, ZNF69, SS18L1, WDR5B, PRMT7, OAS3, C8B, NAPEPLD, CTDP1, LRRC14, RNF6, CETN3, XRCC3,
MYPOP, RNF5, SLC3A2, COX19, CBX3, KLHL17, HLTF, TMEM126B, CASKIN2, FAM120A, GRB7, ANKRD1, GPANK1, ZC3H7A, UBAP2, SNAP29, POFUT2, RIPK1, SLC7A7, DOCK4, PI4K2A, PIK3R2, UBE2V2, SMARCA5, PIP4P1,
PAK1IP1, ACTR1B, TBC1D31, STIP1, DEDD, GRHPR, SPRED1, PRNP, ARL2, NACC1, CAGE1, KCNH6, SEC24A, GPATCH2L, FMC1, RPL36A-HNRNPH2, PSMD9, CAB39, BST2, GFUS, MAGI3, FAM220A, SLC35B4, ATP6V0E1, TMED1,
ITIH3, MED12L, PXT1, CCT8, GPATCH3, STX12, SLC13A5, DDA1, DCTN3, SPIN2B, FBXL8, PPP6R1, MCMBP, LOC112694756, TMCO1, UNK, MPST, MSRB2, ARF5, TLE6, DTX3L, MANBA, KDM2B, YY1, ETNK1,
GEMIN7, S1PR2, FKBP15, SVBP, PGK1, PIGT, BRD8, URM1, CEP152, TADA1, VPS4B, SLC34A3, MRPL19, TPRKB, SZRD1, BANF1, UQCR11, NTPCR, DHX34, CCPG1, ADIRF, CFAP126, PCK2, C21orf91, LPIN3,
SYS1-DBNDD2, QSER1, TTF1, PEX6, TRNP1, CISD3, PPP1CC, DYNC1LI2, AMPD3, MBTPS1, MTFMT, CYC1, POLR3H, KPNA6, CDK1, SLC51B, XRN1, PTCH2, EDA2R, AFDN, NHERF1, SLC39A11, FRAS1, CUL9, TLN1,
ARHGAP32, KRABD2, INPP5A, IL10RB, POLR2M, CHCHD7, MDM4, BRMS1L, PRPF19, MARCKSL1, STOX1, SLC23A1, SNX1, HTT, ATP5MG, ALG1, TOPORS, CHKB-CPT1B, RPL37, ZBTB18, TICAM2, SH3GL1, ZUP1, SBDS, AOPEP,
SPR, NTMT1, AKR1D1, CTDSP1, KAT7, MDH2, ZNF623, RPUSD4, PRPF6, NIPAL3, BRD3OS, REEP3, TKFC, ODAD3, TMEM70, MMP15, CHSY1, GRSF1, LYSMD4, ERCC4, DCAF13, UBXN2B, JARID2, GCKR, CEP104,
PNPO, GLRX, CD59, USP18, TTC4, UAP1, CFAP97D1, UPP2, USP33, THNSL1, EIF3K, WDR87, TPST1, NAA35, NR1D1, CHD6, FARP2, NAGA, AP5S1, ARID5A, LRRC8D, NDUFC1, SCCPDH, NBAS, CORO1C,
RANBP6, ARMC5, BFSP1, ZNF234, AP2A1, TMPPE, GEN1, HSPH1, ESD, RPLP0, DNAJC21, LRRC8B, DEPP1, AIMP2, RRP1B, RAB5A, PTRH2, UBR4, DTNBP1, SORBS1, TSR3, HOOK3, SUGT1, CIPC, CFAP97,
MAP2K1, FKTN, SCYL3, EMC1, POC5, FBXO42, ZNF34, RAB27A, BNIP1, CREB3, GTF3C5, SEC23B, CENPK, FNBP1, PLCG1, SYF2, RFC3, NOL7, KLHL5, SLCO4A1, WDR93, MRPL21, RNF213, LMNB2, GUSB,
PDK3, CENPE, POLDIP3, PRPF38B, TBC1D15, WASF1, C11orf97, CCDC83, VAMP3, LGR4, TMA7, BHMT2, ADM, LRRC41, PLPP5, TBC1D9, FZD5, DEDD2, ANAPC2, C14orf119, GOT1, COA5, EFHD1, ESRRA, DRAM1,
AIP, SNRPG, SEC24C, BICDL1, SCARA3, MBNL3, USP49, IGF2BP3, REEP4, HADHA, GOLGB1, SPAG7, KIAA2013, JUNB, CLPX, GCH1, TSHZ1, RABGAP1L, BRD7, RIBC1, QKI, PIK3CA, TDRD7, OGFOD2, HCN2,
PTPN9, MKNK2, PLXDC1, GPX4, ENO3, ZNF77, GK5, MESD, TBC1D24, JUN, ASNS, PCCA, RABIF, MOGAT1, WDR27, CLN3, TULP3, CSF3, WAS, LYRM4, SRRD, TMEM201, AP5M1, RP9, SMIM8,
HSPB9, OSGIN2, AUH, OTUD3, ELAC1, CCDC87, SPRY2, ATP23, PSD4, ORC5, GPATCH2, LSM10, CENPS, PIGP, ATG9A, TMEM169, ZNF556, TRAM2, TMEM128, LDLRAD1, ACOT8, TDP1, PACSIN2, SCO2, ACOT13,
DNAJC10, GIN1, LAMP1, HMBS, EIF3D, GPR155, IER5L, RAPH1, MAK16, ZNF713, GLIS2, GUF1, SMARCD2, NUCB2, ZNF674, PTS, DYNC1I2, NOXA1, RBM14, PITRM1, NCOA7, PWP1, IPMK, MIF4GD, ITIH2,
CDH24, APPBP2, ATP5F1C, TM4SF5, TRIM44, GNL2, MAPKBP1, PIGH, TMEM150B, NMT2, SMNDC1, ZNF764, STAP2, RELT, RPS4Y1, USP28, TENT5B, MTG2, BCAR3, CFAP298, JMJD6, DNAAF3, RADIL, ZMYM6, SDHD,
CDC73, PTK2B, ARID1B, CNTD1, BICD1, VMP1, RCAN1, ZKSCAN8, TMEM127, ZNF318, ADRM1, HSF1, CRELD1, BOD1, TFAP4, HELQ, ITPKA, RIC8A, COMMD10, SCAI, POLR2G, HAUS6, PDLIM5, DUSP3, SIPA1L1,
CKAP2L, EIF5A, KARS1, TPH2, RBM33, NCOA1, MAGI2, TCEA1, LIN7B, DAPK2, GLRX3, NCOA5, PARP14, ZNF71, FBXO7, USP35, CENPL, CAMK2D, POLA2, CHRAC1, TBC1D2B, HARS2, FAM151B, MACROH2A2, GSKIP,
PRP4K, NDUFA12, PIK3CB, LIN37, TOX3, IFI35, SPATA20, RIC8B, ARPC5L, B4GALT4, TMEM250, PAN2, CRAT, PHF3, TRAF4, FBF1, HAPSTR1, NAA50, RPS12, GTF3C6, R3HDM4, RRP7A, PAWR, MED13, FAM133B,
ABI1, TAF4, LMF2, PLK3, ALS2, EXT1, DHX9, ENTREP3, ATXN7L3, TTBK2, HIRIP3, AMFR, MYLIP, RIF1, PIGZ, ZNF516, MAP3K13, TAPBPL, VPS35, SCFD1, TIMP2, ATG3, ZNF827, MICALL2, RALA,
ITFG2, RCN2, EFNA1, ZNF445, B9D1, ERMARD, SLC35A5, EMG1, SLC22A5, DACT3, ZNF518A, NUDT17, RNGTT, SYNJ2, MIPOL1, RNF113A, RCOR2, C19orf48P, TRPC4AP, NR1D2, MYO9A, PGAM5, ELP4, ARPC4, GBF1,
AMN, ZNF790, HCN3, EXOSC4, POLM, CSNK2B, SEMA4G, LSM1, MMADHC, MROH8, ZNF260, SFSWAP, EDEM1, RNF26, SH2D7, ANKIB1, XPO7, RAI14, BBS10, AFF4, PSMC3, HSD17B10, SUPT5H, FAM234A, HNRNPK,
ABHD17A, TEX22, MLXIP, THBS3, RFNG, SLC6A11, MCM3, TTC13, DSTN, ZNF576, MINDY2, NSG2, PLXNB1, TASP1, ERCC6, PCBP1, ZFYVE27, UBA3, KRIT1, CERS2, CEP78, BFAR, CCT6A, ACTR1A, NPM2,
SHLD3, DPYSL4, GPCPD1, PIK3R3, H1-10, GPBP1, CLIP2, CMPK1, CEACAM7, ZMYM5, HOMEZ, SLC19A2, UCP2, AP3B1, AFF1, RBM5, MGA, CD276, CALR3, TRAFD1, EDC4, ZNF268, RHOT2, RAB33B, PARK7,
UBE2V1, CEP131, TOMM20L, FAM169A, RAD51, GPRC5B, KDM1B, NRSN2, RHEBL1, ILRUN, PTAR1, SFXN2, ENOX2, IRF2BP2, CHP1, CDK8, NOAZFP, BET1, CRBN, SIN3A, AKAP11, ALKBH8, TNFRSF10A, CDKN1A, SLC39A3,
OXLD1, MCRIP1, RIGI, NABP1, ARRDC2, BICRAL, VWCE, FCHO2, ANAPC4, VRTN, KDELR1, TFB1M, PLD6, SETD2, LMO4, ARMC10, HTRA2, LCTL, NPRL2, ZNF207, EIF5, CLCC1, TMEM120B, NME2, C2orf72,
COPB2, LSM6, AKR7A2, VRK1, FAM47E, CPB2, SCAMP5, ZNF25, IMP4, PAPSS1, DNAAF8, LMTK2, CASP2, GOLGA2, PSKH1, TWF1, CHD1, TSNARE1, OPA1, CBX4, ADISSP, KIF1B, ATPAF2, TUFT1, PTCD1,
TPX2, ITM2B, CWC15, MED22, EDEM3, MKLN1, RNASEK, CETN2, EXOC5, METTL5, LIN28A, CCDC88C, SPPL2B, RPS6KA5, GATAD1, WDR82, ASPHD1, USP5, TRMT10C, COQ5, INPP5K, ANKUB1, NSL1, NFX1, CAMK2N1,
CRTC3, NEU1, THUMPD3, GPR21, FOXH1, ZNF552, TIGD2, CFAP61, CC2D1A, NPC1, CPEB2, SCAF1, PDZD9, TMA16, KIAA1191, MDM2, SENP5, SLC30A6, LRR1, VPS13D, PNMA1, TTLL6, MGAT4A, MRI1, WASF2
